Disease: uveal coloboma-cleft lip and palate-intellectual disability
Species: Homo sapiens
Database: Rat Genome Database disease ontology annotations
Description: A syndrome characterized by uveal coloboma and variable degrees of orofacial clefting, intellectual disability, and hearing impairment that has material basis in heterozygous mutation in YAP1 on 11q22.1.
Identifier: DOID:0111249
Synonyms: COB1; coloboma, cleft lip/palate and mental retardation syndrome; coloboma-microphthalmos syndrome; coloboma-microphthalmos syndrome associated with sensorineural hearing loss, hematuria, and cleft lip/palate; ocular coloboma with or without hearing impairment, cleft lip/palate, and/or impaired intellectual development; ocular coloboma with or without hearing impairment, cleft lip/palate, and/or mental retardation
Parent terms: is a autosomal dominant disease; is a sensorineural hearing loss; is a intellectual disability; is a coloboma; is a syndrome; is a cleft palate; is a Hearing Loss; is a cleft lip
Evidence codes: IAGP association of genotype and phenotype

Genes annotated directly (1):
- YAP1 (Yes1 associated transcriptional regulator): IAGP from ClinVar; IAGP from OMIM; IAGP from ClinVar PMID:25741868; 1 more
